PMC9742441-Table3.XLSX-Up In KO-gene
Homo sapiens, Enrichr library Rummagene signatures

Study: PMC9742441
Set type: gene sets mined from supplementary tables of open-access papers
Resource: https://rummagene.com/

Labelled up (365):
AASS ABLIM3 ACAT2 ACLY ACO2 ACOT11 ACSL3 ACSS2 ACTA1 ACTB ACTG1 AKR1A1 ALYREF ANGPT1 ANK2 ANK3 ANKRD9 APCDD1 ARG2 ARHGEF2 ASAP1 ASPH ASPM ASS1 ATF4
ATF5 ATP1A3 ATP1B1 ATP5F1A ATP5F1B ATP5F1D ATP5MC1 ATP5MC3 ATP5ME ATP5MK ATP5PB ATP5PD ATP5PO B2M BAALC BEX1 BEX2 BLVRB BMP2K BMP5 BRI3 BTG1 CBX4 CDC42EP5 CDKN1C
CEBPB CEBPD CEBPG CENPF CHAC1 CHCHD10 CITED4 CKM CLIC4 CLIP1 COL6A1 COL6A2 CORIN COX4I1 COX5A COX5B COX6B1 COX7B COX7C COX8A COXFA4 CREG1 CREM CRIP1 CRIP2
CS CYC1 CYCS CYP51A1 DCXR DDIT3 DDIT4 DHCR7 DMAC1 DSP DUSP6 EBP EEF1A2 EEF2 EIF3K EIF3L EIF4EBP1 ELOVL6 ENTREP1 ENTREP3 EPB41 EPRS1 ETV1 EXOSC6 FABP3
FADS1 FASN FBXL22 FBXO32 FDFT1 FDPS FHL2 FITM1 FLNC FNIP2 FREM2 FTH1 FTL FXYD6 FXYD6P3 G0S2 G6PD GABARAPL1 GABARAPL3 GADD45A GAPDH GBA2 GCOM1 GHITM GLRX5
GNG11 GOLIM4 GOT1 GPI GPT2 GPX3 GSTM4 H4C1 H4C11 H4C12 H4C13 H4C14 H4C15 H4C16 H4C2 H4C3 H4C4 H4C5 H4C6 H4C8 H4C9 HAND2 HERPUD1 HES6 HIGD2A
HIGD2B HMGB2 HMGCR HMGCS1 HRC HSPA9 HSPB7 IARS1 ID1 ID2 ID3 ID4 IDH1 IDH3A IGFBP2 IGFBP5 INHBE INSIG1 IRS2 IRX2 ITM2A KAT6B KCTD12 KIF1A KLF6
KRT19 LAMA1 LAMA2 LAMB1 LBH LDHB LDLR LMO2 LMO4 LONP1 LPCAT4 LPIN1 LRRC10 LSS MAFG MAP1LC3B MAP1LC3B2 MAP2K2 MAST4 MB MDH1 MDH2 MDK MEF2C MFGE8
MKNK2 MLF1 MSI2 MSMO1 MT-ATP6 MT-ATP8 MT-CO1 MT-CO2 MT-CO3 MT-CYB MT-ND1 MT-ND2 MT-ND3 MT-ND4 MT-ND4L MT-ND5 MT-ND6 MTDH MTHFD2 MVD MXRA7 MYBPC3 MYH6 MYH7B MYL3
MYL4 MYL7 MYOM1 MYOZ2 MYZAP NAPA NDRG2 NDUFA1 NDUFA6 NDUFB1 NDUFB5 NDUFB9 NDUFS7 NDUFV1 NEFL NEU1 NFE2L1 NFIA NIBAN1 NID1 NID2 NKX2-5 NMRK2 NR2F2 NREP
NUDT8 NUPR1 PABPC1 PABPC3 PAM PARM1 PCBP1 PCK2 PCYT2 PDGFD PDHA1 PEG10 PGAM2 PKIB PKM PLAT PLD3 PLN PLXNA4 POLR2M PPP1R12B PPP1R1A PRDX1 PRDX2 PRKAG2
PSAP PSAT1 PTN PTPRK PYGB PYGM RBPMS2 RCAN1 RGS5 RHOQ RNF187 RPS27 RPS28 RRM2 RTN4 RYR2 SAT1 SC5D SCAMP3 SCD SCP2 SDC3 SDHA SEC11C SEPTIN6
SESN2 SFRP1 SGPP2 SH3KBP1 SHMT2 SLC1A4 SLC25A5 SLC38A1 SLC3A2 SLC7A11 SLIT2 SMC1A SOBP SOD2 SPHKAP SQLE STARD4 SUCLG1 SYNE2 TARS1 TCEA1 TCEA3 TCF21 TECRL TFRC
TM7SF2 TMBIM6 TMEM97 TMOD1 TNNI1 TNNT2 TOP2A TP53 TPI1 TRH TRIB3 TRIOBP TSC22D3 TSPAN32 TSPYL2 TTN UBC UBE2M UCP2 UNC45B UNC5B UQCR11 UQCRB UQCRC1 UQCRC2
UQCRFS1 UQCRFS1P1 UQCRH UQCRHL VCAM1 VCAN VEGFA VEGFB VWDE WARS1 WNK2 WSB1 YAP1 ZFAND5 ZFP36L1
